Synthesis of PIPs at the late endosome membrane
Homo sapiens, miEAA, miRPathDB Reactome mature

microRNAs (4):
hsa-miR-124-5p, hsa-miR-130b-3p, hsa-miR-26a-5p, hsa-miR-4454
